# HP_ABNORMAL_OSSIFICATION_OF_THE_PUBIC_BONE

Organism: Homo sapiens
Source: MSigDB 2026.2.Hs, Human Phenotype Ontology

Abnormal ossification of the pubic bone. Abnormal ossification (bone tissue formation) affecting the pubic bone, also known as the pubis. [https://orcid.org/0000-0002-0736-9199]

Members (12):
- NKX3-2 (NK3 homeobox 2)
- GJB6 (gap junction protein beta 6)
- COL2A1 (collagen type II alpha 1 chain)
- DMRT2 (doublesex and mab-3 related transcription factor 2)
- SIK3 (SIK family kinase 3)
- BNIP1 (BCL2 interacting protein 1)
- FGFR2 (fibroblast growth factor receptor 2)
- GSC (goosecoid homeobox)
- CBFB (core-binding factor subunit beta)
- FIG4 (FIG4 phosphoinositide 5-phosphatase)
- RUNX2 (RUNX family transcription factor 2)
- GJB2 (gap junction protein beta 2)

Exact source: HP:0009105
